Organism: Drosophila melanogaster
Source: Gene Ontology annotations
Aspect: molecular function
Evidence codes: IBA biological aspect of ancestor

Genes annotated directly (1):
- Srr (Serine racemase): enables, IBA

GO term: threonine deaminase activity
Catalysis of the reaction: L-threonine = 2-oxobutanoate + NH4.
Identifier: GO:0004794
Synonyms: L-threonine ammonia-lyase (2-oxobutanoate-forming); L-threonine ammonia-lyase activity; L-threonine deaminase activity; L-threonine dehydratase activity; threonine dehydrase activity
Parent terms: is a ammonia-lyase activity
